Organism: Mus musculus
Source: Alliance of Genome Resources disease annotations
Evidence codes: IEA electronic annotation

Associated genes (1):
- Tyr (tyrosinase): implicated via orthology, IEA based on TYR (Hsa)

Disease: oculocutaneous albinism type IA
An oculocutaneous albinism that has material basis in an autosomal recessive null mutation of TYR on chromosome 11q14.3 with no residual protein activity.
Identifier: DOID:0070094
Synonyms: albinism 1; albinism I; ATN; OCA1; OCA1A; Oculocutaneous Albinism Type 1
Parent terms: is a Oculocutaneous Albinism Type I, Temperature-Sensitive
